negative regulation of cellular response to hypoxia
Mus musculus, Gene Ontology annotations

Any process that stops, prevents or reduces the frequency, rate or extent of cellular response to hypoxia.

Identifier: GO:1900038
Synonyms: down regulation of cellular response to hypoxic stress; down regulation of cellular response to lowered oxygen tension; down-regulation of cellular response to hypoxic stress; down-regulation of cellular response to lowered oxygen tension; downregulation of cellular response to hypoxic stress; downregulation of cellular response to lowered oxygen tension
Parent terms: is a negative regulation of cellular process; is a negative regulation of response to stimulus; is a regulation of cellular response to hypoxia
Regulates: negatively regulates cellular response to hypoxia
Child terms with annotated genes: negative regulation of hypoxia-inducible factor-1alpha signaling pathway (3); negative regulation of hypoxia-induced intrinsic apoptotic signaling pathway (8)
Aspect: biological process
Evidence codes: IEA electronic annotation; ISO sequence orthology

Genes annotated directly (7):
- Daxx (Fas death domain-associated protein): involved in, ISO
- Ddah1 (dimethylarginine dimethylaminohydrolase 1): involved in, IEA; ISO
- Drd1 (dopamine receptor D1): involved in, ISO
- Drd2 (dopamine receptor D2): involved in, ISO; IEA
- Epha4 (Eph receptor A4): acts upstream of or within, ISO
- Nfe2l2 (nuclear factor, erythroid derived 2, like 2): involved in, ISO; IEA
- Ogt (O-linked N-acetylglucosamine (GlcNAc) transferase (UDP-N-acetylglucosamine:polypeptide-N-acetylglucosaminyl transferase)): involved in, ISO

Further genes annotated to more specific terms (11):
Commd1 Egln1 Eno1 Hyou1 Kdm6a Map2k1 Nol3 Pik3cb Pink1 Tmbim6 Vhl
